# PIWIL1

Organism: Homo sapiens
Source: miEAA, miRTarBase mature

microRNAs (31):
hsa-miR-8055, hsa-miR-6727-3p, hsa-miR-6794-3p, hsa-miR-4639-3p, hsa-miR-660-3p, hsa-miR-4794, hsa-miR-1976, hsa-miR-6747-3p, hsa-miR-664a-5p, hsa-miR-8073, hsa-miR-6791-3p, hsa-miR-3672, hsa-miR-6864-3p, hsa-miR-4722-3p, hsa-miR-3664-5p, hsa-miR-367-5p, hsa-miR-1267, hsa-miR-3064-5p, hsa-miR-149-5p, hsa-miR-3126-3p, hsa-miR-4294, hsa-miR-6501-5p, hsa-miR-4423-5p, hsa-miR-129-5p, hsa-miR-6829-3p,
hsa-miR-593-5p, hsa-miR-744-3p, hsa-miR-1304-3p, hsa-miR-221-5p, hsa-miR-6504-5p, hsa-miR-222-3p
